# MP_ABNORMAL_HYPODERMIS_MUSCLE_LAYER_MORPHOLOGY

Organism: Mus musculus
Source: MSigDB 2026.2.Mm, Mammalian Phenotype Ontology

any structural anomaly of the skeletal muscle layer in the superficial fascia

Members (5):
Mpv17, Fgfr2, Efemp2, Adamts17, Scn3b

Exact source: MP:0011157
